C15orf41
Homo sapiens, miEAA, NPInter mature

microRNAs (36):
- hsa-miR-106a-3p
- hsa-miR-106b-3p
- hsa-miR-1252-5p
- hsa-miR-190a-5p
- hsa-miR-190b-5p
- hsa-miR-194-3p
- hsa-miR-196a-3p
- hsa-miR-196b-3p
- hsa-miR-200a-3p
- hsa-miR-200b-3p
- hsa-miR-20b-3p
- hsa-miR-2115-3p
- hsa-miR-219a-2-3p
- hsa-miR-3127-5p
- hsa-miR-34c-3p
- hsa-miR-4307
- hsa-miR-4458
- hsa-miR-4500
- hsa-miR-495-3p
- hsa-miR-514a-3p
- hsa-miR-514b-3p
- hsa-miR-519d-3p
- hsa-miR-526b-3p
- hsa-miR-542-3p
- hsa-miR-5688
- hsa-miR-570-3p
- hsa-miR-583
- hsa-miR-589-3p
- hsa-miR-599
- hsa-miR-600
- hsa-miR-602
- hsa-miR-628-3p
- hsa-miR-643
- hsa-miR-744-3p
- hsa-miR-93-3p
- hsa-miR-98-5p
